# PD134700

Organism: Homo sapiens
Source: Probes & Drugs

Targets (4):
- MAP3K5 (mitogen-activated protein kinase kinase kinase 5): biochemical pActivity 5.19
- PRKCA (protein kinase C alpha): biochemical pActivity 6.34
- PRKCQ (protein kinase C theta): biochemical pActivity 6.55
- ROCK2 (Rho associated coiled-coil containing protein kinase 2): biochemical pActivity 7.4
